hemangioma
Homo sapiens, Harmonizome dataset HPO Gene-Disease Associations

A cell type benign neoplasm that has_physical_basis_in endothelial cells that line blood vessels and is characterised by increased number of normal or abnormal vessels filled with blood. (Human Disease Ontology, DOID_255)

Link: http://compbio.charite.de/hpoweb/showterm?id=HP:0001028
Set type: phenotype
Association: gene-phenotype associations by mapping disease genes to disease phenotypes
Measurement: association by data aggregation

Genes (49):
- FGFR3 (fibroblast growth factor receptor 3)
- SEC23A (SEC23 homolog A, COPII component)
- ASXL1 (ASXL transcriptional regulator 1)
- GNAQ (G protein subunit alpha q)
- RASA1 (RAS p21 protein activator 1)
- KLLN (killin, p53 regulated DNA replication inhibitor)
- CREBBP (CREB binding lysine acetyltransferase)
- KIF1B (kinesin family member 1B)
- KRAS (KRas proto-oncogene, GTPase)
- SDHB (succinate dehydrogenase complex iron sulfur subunit B)
- GDF2 (growth differentiation factor 2)
- AKT1 (AKT serine/threonine kinase 1)
- SLC26A2 (solute carrier family 26 member 2)
- IDH2 (isocitrate dehydrogenase (NADP(+)) 2)
- FLT4 (fms related receptor tyrosine kinase 4)
- SDHC (succinate dehydrogenase complex subunit C)
- BRAF (B-Raf proto-oncogene, serine/threonine kinase)
- SDHD (succinate dehydrogenase complex subunit D)
- TSC2 (TSC complex subunit 2)
- PTEN (phosphatase and tensin homolog)
- DPM1 (dolichyl-phosphate mannosyltransferase subunit 1, catalytic)
- GNPTAB (N-acetylglucosamine-1-phosphate transferase subunits alpha and beta)
- VHL (von Hippel-Lindau tumor suppressor)
- TSC1 (TSC complex subunit 1)
- FGFR2 (fibroblast growth factor receptor 2)
- ACVRL1 (activin A receptor like type 1)
- KDR (kinase insert domain receptor)
- SETBP1 (SET binding protein 1)
- SRD5A3 (steroid 5 alpha-reductase 3)
- PIK3CA (phosphatidylinositol-4,5-bisphosphate 3-kinase catalytic subunit alpha)
- RET (ret proto-oncogene)
- GPC6 (glypican 6)
- MTM1 (myotubularin 1)
- IDH1 (isocitrate dehydrogenase (NADP(+)) 1)
- MGAT2 (alpha-1,6-mannosyl-glycoprotein 2-beta-N-acetylglucosaminyltransferase)
- RECQL4 (RecQ like helicase 4)
- SMAD4 (SMAD family member 4)
- OFD1 (OFD1 centriole and centriolar satellite protein)
- NOTCH1 (notch receptor 1)
- MAMLD1 (mastermind like domain containing 1)
- ENG (endoglin)
- DHCR7 (7-dehydrocholesterol reductase)
- GLI3 (GLI family zinc finger 3)
- HOXD13 (homeobox D13)
- ESCO2 (establishment of sister chromatid cohesion N-acetyltransferase 2)
- HRAS (HRas proto-oncogene, GTPase)
- PTH1R (parathyroid hormone 1 receptor)
- CTSA (cathepsin A)
- EIF2AK4 (eukaryotic translation initiation factor 2 alpha kinase 4)
